Disease: DYSOSTOSIS MULTIPLEX, AIN-NAZ TYPE
Species: Rattus norvegicus
Database: Rat Genome Database disease ontology annotations
Description: This disease is a severe progressive skeletal dysplasia with features of a metabolic disorder. Patients exhibit marked short stature, coarse facies with broad nose and prominent lips, and a distended abdomen, and experience severe physical disability.
Identifier: DOID:9005886
Synonyms: Ain-Naz type of dysostosis multiplex; DMAN
Parent terms: is a dysostosis; is a inherited metabolic disorder; is a Facies
Evidence codes: ISO sequence orthology

Genes annotated directly (1):
- Lyset (lysosomal enzyme trafficking factor): ISO from OMIM; ISO from ClinVar PMID:25741868
